# Chiba virus capsid protein (gene: ORF2)

Organism: Homo sapiens
Source: Enrichr library Virus-Host PPI P-HIPSTer 2020
Set type: human proteins that interact, or are predicted to interact, with a virus or viral protein
Resource: http://phipster.org/

Genes (10):
YWHAG, YWHAQ, YWHAE, FN1, SFN, YWHAH, APP, YWHAZ, STAT1, YWHAB
